TUBGCP6
Homo sapiens, miEAA, NPInter mature

microRNAs (2):
- hsa-miR-193b-3p
- hsa-miR-324-3p
